FXR1 K562
Homo sapiens, ENCODE eCLIP, as collected in the RBP Gene Set Collection v1.0

Content: genes whose RNA carries reproducible eCLIP peaks of the protein in the named cell line

Bound RNAs (243):
OPN3 CCT8 SMARCA4 CAND1 NAP1L1 LARS1 EIF4G2 HSP90AA1 ZNF318 NRDC PRRC2C NCOA4 HCFC1 PPIP5K2 CCT5 CCT4 RALBP1 UBE3C DNMT1 KPNB1 SRRM2 NUP188 IPO7 DDB1 XPO1
GARS1 BAZ1B UBA2 RLF ESYT1 NBAS ATAD2 BAZ2A DROSHA KDM1A VCL HSPA4 GSE1 HNRNPUL2-BSCL2 LARP1 MSH6 SETD5 PLEC ALDOA KAT6A USP48 HBE1 BCR ZFR PCM1
SNRNP200 EIF4G1 ABL1 KPNA2 USP34 AHNAK TLN1 TRIM28 SF3B1 PIK3CB TTC3 TRIM24 TPR EPRS1 KDM4A PRPF8 KMT2D STXBP5 HMGCS1 PDS5A NARF MAP3K4 NUP214 TRPM7 HERC1
SUPT6H GCN1 PRRC2A SF3B2 USP24 VIRMA CHML KDM5C HECTD1 NUP98 TP53BP2 UBR5 IQGAP1 POLR2A KDM5A SF3B3 MED13 NUP205 ACTN4 MCM4 CNOT1 TRIP12 DDX21 EEF2 HNRNPUL2
VPS13D TRANK1 EHBP1L1 HECTD4 BUB1 CKAP5 PRKCB MAP1B SMG1 PPP1CC ICE2 WNK1 COPA UBE3A HSPA8 NCKAP1 DYNC1H1 UPF1 MAP4 USP9X CTCFL BCOR EIF3A YTHDF2 MATR3
CDC42BPA MACF1 PSME4 ZNF106 ROCK1 HUWE1 CSDE1 BLTP2 HSPA9 USP7 DIAPH1 MSH2 EIF2AK4 LRBA TRRAP LRPPRC BIRC6 SON XRCC6 ADAR COPB1 PRKDC CLTC CDK5RAP2 TOP2B
VPS13C SEC24C OPA1 MARS1 KMT2A UBR4 CHD4 PIM1 RNF213 GAPVD1 XPO5 SEC16A TNPO3 MDN1 HNRNPR ACSM3 IARS1 MCM3AP SEC31A RTN4 RIF1 EIF3B RBBP4 MIB1 PDCD6IP
NF1 NCAPD2 MFN2 MKI67 SMCHD1 ACTR3 ANK1 CCDC88A SPTBN1 MAP4K4 POLR2B VARS1 NUCLEOLIN NCAPG2 BACH1 STAG2 ACACA USP1 AHCTF1 KDM5B HK1 ATP5F1B MCM2 HBG2 DHX30
ARID1A HSP90AB1 TRAPPC8 PSMD2 MED13L GART ARHGAP35 FLNC FLNB PRAME GNAS ZC3H11A HNRNPM HDLBP TJP2 HERC2 SMARCC1 DOCK11 AFDN ZBED6 IPO5 TOP2A RB1CC1 XPOT SPEN
NIPBL CAPRIN1 XRCC5 PJA2 HTT ANKRD17 ECPAS RAPGEF1 STAT5B DDX3X SETD2 PARP1 PHF3 FLNA HNRNPUL1 CCT6A BPTF ARHGEF12
